Organism: Mus musculus
Source: miEAA, GO Annotations indirect mature

microRNAs (8):
- mmu-miR-106a-5p
- mmu-miR-135a-5p
- mmu-miR-15a-5p
- mmu-miR-16-5p
- mmu-miR-17-5p
- mmu-miR-200b-3p
- mmu-miR-20a-5p
- mmu-miR-541-5p

microRNA set: protein trimerization (GO:0070206)
